Relations of Homo sapiens KICS2 in curated interaction databases, through Pathway Commons

KICS2 interacts with BMT2 (IntAct/BioGRID) [PMID 28514442, 33961781]; DEPDC5 (IntAct/BioGRID) [PMID 28199306, 28514442, 33961781]; ITFG2 (IntAct/BioGRID) [PMID 28199306, 28514442, 33961781]; KPTN (IntAct/BioGRID) [PMID 26186194, 28199306, 28514442, 33961781]; NFKBID (IntAct/BioGRID) [PMID 32296183]; NPRL2 (BioGRID) [PMID 28199306]; PPIB (IntAct/BioGRID) [PMID 30021884]; SZT2 (BioGRID) [PMID 28199306]; WDR24 (BioGRID) [PMID 28199306]; WDR59 (BioGRID) [PMID 28199306]; ZUP1 (BioGRID) [PMID 29576527].
KICS2 is in a complex with ITFG2 (IntAct/CORUM) [PMID 14681455, 28199306]; KPTN (IntAct/CORUM) [PMID 14681455, 28199306]; SZT2 (IntAct/CORUM) [PMID 14681455, 28199306].